# FOS (part 3 of 4)

Organism: Homo sapiens
Source: Harmonizome dataset ENCODE Transcription Factor Targets
Set type: transcription factor
Association: target gene-transcription factor associations by binding of transcription factor near transcription start site of gene
Measurement: transcription factor DNA-binding by ChIP-seq

FBJ murine osteosarcoma viral oncogene homolog. The Fos gene family consists of 4 members: FOS, FOSB, FOSL1, and FOSL2. These genes encode leucine zipper proteins that can dimerize with proteins of the JUN family, thereby forming the transcription factor complex AP-1. As such, the FOS proteins have been implicated as regulators of cell proliferation, differentiation, and transformation. In some cases, expression of the FOS gene has also been associated with apoptotic cell death. [provided by RefSeq, Jul 2008] (NCBI Entrez Gene Database, 2353)

Genes, continued:
PPIL1, PAN3-AS1, LINC00113, MC3R, SNORA44, ADAMTS19, FGB, PERP, PLEKHG2, ST8SIA6, RPGRIP1L, PSMD1, ESYT2, CA6, COX7B, PNPLA2, KPNA4, MFAP5, ACTR6, NPTN, RIPOR3, SSR4, PRPF8, MIR561, KHDRBS3,
ARID2, FRS2, LSM7, IFT172, SSPOP, GOT2, SPATA2, PLXNA3, SRP68, DHTKD1, SLC4A2, HS3ST3A1, OPHN1, MIR486-1, ANAPC5, PRSS2, INTS9, MICALL2, IL1A, PIM2, MSL1, SNHG1, SOD3, SNORD50B, MAL2,
OSBPL10, NR5A2, ATP5F1D, KCNJ18, CFAP90, MIR4279, SCYL3, MTUS1, ATXN1L, AXDND1, MAPKBP1, ERICH1, RNGTT, PIR-FIGF, LURAP1, HNRNPK, LOC285074, SLC31A1, CACTIN, PDP2, HAGH, NDRG1, EGFR, SLC3A2, STARD4,
DLST, SRSF10, LAP3, MOB3B, RETSAT, SLC25A23, INHBA, SEC16A, ADGRF4, KBTBD4, NECTIN3-AS1, ATP2C1, GDF9, CEP83, ACAD10, ANKRD39, DNAH5, DPH1, BTN3A1, COLQ, ACY1, POLR1A, SLC7A2, PAM, RGS9BP,
MIR636, SNORA5C, CDK11A, EEF1E1, MIR154, NEDD1, NOP2, CETN4P, PUSL1, KDM7A, LPP, GFM2, ADAM10, POLR2H, RAB1B, PADI2, RPRM, POLR2B, CTSL, RUVBL2, KRT25, LOC286370, KCTD16, BSG, CHST1,
SH3TC1, SFT2D1, ATP5F1B, PPP6R3, CLDND1, DDX20, PKP4, CD81, PSMC1, ATP1A2, NUTF2, SLC25A22, NRROS, RCL1, ALDH16A1, MIR4707, FAM9A, ST7-AS1, PRR7, KRTAP27-1, CISD2, NUP155, SETDB1, JPT2, PMS2P3,
C19orf48P, SKA2, STARD3, CCDC80, EPB41L5, GRK2, ADSS2, SERPINA6, HAUS8, LOC100288842, LOC728743, RAB3GAP1, RDH11, RPL13AP20, PRDM11, HYMAI, PAIP2B, NPIPB3, SOD1, LINC00265, KRTAP12-2, RLF, ALG1L1P, BCAM, SLC9B1,
SPTLC2, FHIP2B, LENG8, PRSS41, DIPK1A, PADI6, NKAIN3, DZANK1, ANXA2, NIPAL1, SLC7A7, CASP8, FBXL2, RFXANK, ANTXR2, EDRF1, AP1AR, QRSL1, KCNJ11, GRB7, RPL29, FXR2, RPS11, SSB, HNRNPDL,
FMO9P, GRK4, RELL1, DZIP1L, CHRM1, DRG2, CEP85L, OSCAR, HMGN4, SGSH, MMGT1, KCTD20, PEAK1, OXLD1, CFAP410, POFUT3, RAB5C, MC5R, TMEM131L, PRICKLE2, RASAL2, ARL6IP4, RBM25, CXCL10, MKS1,
KRTAP4-9, HSPA12A, SERPINB1, ACTR3, FBXO45, DLX1, FAHD1, SLC39A9, GBP2, MIS12, MARCHF4, GUCY1B2, DAD1, RBM23, SLC25A45, TIMM29, LRRC27, HAT1, CCNYL1, KIN, FBXL13, PARPBP, IGFLR1, PTPN21, MED11,
NBR2, AUP1, ABCD4, BRWD1-AS1, LOC100131564, NIBAN2, SPEN, PTPN14, RP1, AFG2A, NDUFB5, FARSB, AQP3, SCRN2, C15orf62, OSGIN2, MIR760, NDUFAF8, FAM135A, PTMA, MIR23A, RMI1, LANCL3, RPL23A, SDSL,
CDC37, MIR4766, C3, MINDY4, EML4, SIRPA, PTMS, SKINT1L, SNORD138, GPATCH4, MYRF-AS1, EPHA5, P3H2, MIB2, AMDHD2, NDUFA7, CLUHP3, CFAP52, PTPRK, HNRNPH2, NEGR1, BMP10, RPUSD1, SH3TC2, ACTB,
MIR3935, N4BP2L2, MECR, CLN3, ABHD14B, RDX, GLUD1, MCM10, MOAP1, EME2, NUCKS1, SMARCAD1, ST7, PAXBP1, CREBL2, ACOX3, GSTA4, LPAL2, MIR611, MIR3692, JMJD7-PLA2G4B, GALNT8, CEMIP, PADI3, LINC01546,
CDK5RAP2, AURKA, EPS15, CHRNA9, GCC1, C8orf82, NUP85, NDUFB3, MOSMO, PTTG1IP, FYCO1, NME3, LOC146481, EFL1, ACD, SPATA13, GADD45B, MIR550B1, MIR484, ELMOD2, ITGA5, P2RY13, GNAS-AS1, ATG4C, FANCC,
PPA1, ALAD, ACP2, NR2F1, PDZD7, ABRACL, PLA2G4D, MTMR11, NTN3, OIP5-AS1, QRFPR, ABHD3, NDUFS8, GPX1, CREB5, DNAJC25-GNG10, FAM20C, ODAPH, MIR449C, ACBD7, CPED1, AP1M1, PTPRG, HCST, MIR3130-1,
PYCR2, COL6A1, SPAG16, PPP1R13B, LCOR, NAA10, HTR7, CASP14, EXOC3L1, DELE1, ADH5, RIOX1, LOC100506178, B4GALT6, OXR1, LRRIQ1, MC2R, EVC2, RNASEL, LYST, CDKL4, SFTA1P, ASAP1, LOC730101, SNX19,
HSDL2, LOC729739, DHPS, MACROD1, OVCA2, OXCT1, ITGA2, MYLK4, PEX14, SNORD60, RBM14-RBM4, MAPK15, ETFB, DHRS7, EXOC8, ACTN1, SNORD58A, AUNIP, KDM4A, KLLN, PPP1R12B, AGAP11, CYP51A1, BCL2L2, FAM219B,
MZT1, GIMAP8, PRKACA, OR5AU1, GEMIN5, IFT80, C20orf144, SNCA, DHX15, ASNS, LOC100289230, CAPNS1, BANP, MPRIP, ALG6, SAMD3, LETMD1, DGCR6, LOC100506085, INSYN2B, GPRASP2, MRPL46, ANKRD13C-DT, LARP7, LENG9,
EFEMP2, BUD13, ADAM15, SLC35E3, EXOSC5, HDX, BOLA3-DT, IRX1, BTG2, QKI, PRPF40A, NAGPA, EEF2K, SNRPA, SPRR2A, AIP, KCNJ15, EDA2R, OR10S1, LINC00161, MRPS9, PTPN1, KIR3DL2, CDK20, LOC100129518,
MRPL34, OR52A1, MED16, MIR190B, JAM3, MZT2A, RPL18A, CXCL16, FTCDNL1, CLCA4, LAS1L, LOC100500773, ROCK1P1, NCAM2, AP1S3, PSMA7, RAB11B, PIF1, MRPL52, PMPCA, DNAJC17, DNAJC18, SMYD2, SLC19A2, MGST1,
SNORD113-2, KIAA1143, PLSCR1, ARHGEF2, SPAG4, EMC2, STAMBP, SOX15, ODAD3, HSPA4L, DNASE2, OCEL1, DIS3L2, CIDEB, RRAGC, RBMX, PPP2R3A, PSMB1, JAK2, DISP1, MTDH, PRKCSH, SLC7A1, FGD4, MANBAL,
B9D2, VCF1, ORC4, RGMA, IDH3B, MEN1, DHRS7B, MIR4423, ATXN1, ASF1A, ITM2C, DPYD, PHPT1, MED4, MLH1, EIF4G3, CYP1B1-AS1, PLEKHH2, FAAP100, PEX39, RBM10, FAM13B, CFAP119, GRB10, GJD4,
IFITM2, HAUS4, SGSM3, SNORD103C, RAB4A, C2CD3, CHD1, GRIA4, CSNK1A1, SNORA17A, ATPAF2, CENPS, LEKR1, SOST, POLR2D, CFL1P1, SFT2D3, DDIAS, ARHGAP27, EOLA2, DNAH7, GTPBP3, MIR4720, PLEK2, MIR557,
GPN2, CNOT10, IGFBP5, LEMD2, DNAAF19, DDX50, CCNP, LARP1, ACSM4, CPD, C1orf159, GYG1, MIR3188, FSTL1, EIF2S1, PCDHGA12, PI4KB, CCDC158, FAM131A, MS4A6A, PDS5A, RNF146, RNPEP, LOC100132356, LOC100506023,
ATP2B4, GATC, PHLDB3, MIAT, ACTL6A, WASHC4, NACA, HSPA2, NSL1, PHF12, CRTC2, IQUB, GOSR1, EIF4EBP1, RBM12B, PGM3, BCAR1, DCBLD2, FRMD6, MIR550A1, LINC00112, DIO3OS, ELMOD3, MED28, FIP1L1,
LINC00696, C1orf74, ATP5PB, SESN1, CC2D2B, LOC155060, LOC554223, KHDC1L, RPAP3, PRAF2, COX19, FER1L4, ATE1, ATG16L1, PFDN1, CCL3, CYP4F11, CWC27, MRPL51, BCL2L10, KLHL9, GPATCH2L, CCL20, AADAT, AP2B1,
SC5D, HOMEZ, SFTPB, MIR4453HG, MAP3K1, SNORD58B, CREG1, IQCH, NARF, KLF10, GSDME, NOP9, IL26, CHMP1B, LOC100128398, ARHGAP19-SLIT1, CITED2, SNORD68, LINC01550, COPS5, RPSAP52, RAB28, MIR3655, PCID2, PPARG,
SLC25A10, GALNT4, PHF13, MESTIT1, LSM6, ORC5, GABRA2, MIR4637, LRIG2, CASKIN1, ATP6V1G1, KRT5, RNF141, BMP2K, MTX1, EMG1, GNL2, RAB2B, DDX31, IFT57, ACOX1, MIR4683, PAICS, HABP2, SPR,
SRA1, TOGARAM1, BTG1, MPZL1, CAPN15, PCSK7, GOPC, CCDC50, PRELID1, CCNA1, SLC71A1, ANG, GNB1L, MLKL, IFIT3, CAPS, ADAMTS14, PIP5K1A, RNF11, RNF213, EIF3E, PSRC1, CENATAC, KCNH6, CPAMD8,
LIMD1, SMIM20, MAS1, SNHG9, MTX2, AIG1, HOXB7, MIR3609, SEPSECS, AFG3L2, LINC00619, PROCR, NIFK, HTR1D, SNORA17B, COMMD8, DCP1A, HOXA9, DNAJC6, RPS6KL1, CATSPERE, GMCL1, OSBPL3, SERP1, MIR17HG,
RNF7, ARL5A, COQ5, LGALS9, FARSA, FOXC1, MGAT5, UQCC6, EXOSC2, RNF145, CCDC102A, ECI1, MIR4503, NR1D2, PPP6R2, RBM22, GLYR1, BCS1L, MRPL40, LONP1, CDKN1B, ANP32B, MSLNL, CAVIN4, B3GNT1,
PCSK4, FAM222A, OGDHL, MIR4648, IRAG1-AS1, DHFR2, FASTKD3, AFF1, DHX38, MAP2K4, LOC286238, BCL3, CCDC73, SIL1, CDIP1, CD99L2, NECTIN1, DCAF12, ASB3, SF3A3, DUSP12, CNOT4, LOC643770, FLAD1, SQOR,
CARNMT1, IGF1, SERPINA1, AREG, FADS1, DDX24, STEEP1, PRR19, MMP11, IFT140, ABTB3, PBK, SNHG5, EPG5, MIR130B, MINDY3, FXR1, BCLAF1, NUDC, GOLPH3L, SCML1, PIK3R2, RPRD1A, GAS2L1, FTSJ3,
DDB2, MIR181A2HG, LCE2A, KRTAP11-1, HRH1, CD14, DNAI1, DRAM2, MIR204, LOC100507424, FUBP1, ITPRIP, MIR1322, SNORD78, CHKA, LOC100506422, S100A2, BCL2L12, RECQL, LOC100288748, ANKRD17, FBXL19-AS1, ALOX12P2, CCDC146, KLRC4,
HSCB, ANAPC7, IL17RA, ACADVL, ODF2, HHAT, PDCL3, LOC574538, CMBL, RNF34, MYO3B, GIT2, CCDC61, KHDC4, CD68, NIM1K, CBFB, MIR4312, RACGAP1, ARHGEF16, IST1, CYP2B6, DENND5B, CLBA1, MIR19A,
NAA30, PSAPL1, SNHG20, H2AC21, HMGXB3, RNU6ATAC, LOC441242, CD84, OPN3, SLAMF9, NUP42, NME5, SMARCD1, LNX1, MYO10, ITGB1BP2, RHOG, CYSRT1, CIPC, MIR30C2, OTUD4, ANKRD22, C11orf42, AHI1, GCG,
CCL5, CSTA, SLC5A8, MRPL50, ANAPC10, COMMD3-BMI1, FASTKD1, MCM3AP, LOC285629, GLIS3-AS1, CSN1S1, SNORD58C, SQLE, ATP5PF, SNORD114-9, RPP25L, CAMKK2, SHISAL1, QARS, PRDX3, SNORA36B, SNORA52, SNORD15A, BIVM, HIKESHI,
LATS2, SNORA13, MIR4652, DIABLO, ETFDH, PAIP1, NOL8, CNPY2, S100A4, ARHGEF6, GEMIN8, HEATR5B, GNAT2, CCDC138, M6PR, NUDT2, ANP32A, MIR4253, DHX9, PDCL, PPP1R3F, MIR1914, IPCEF1, SNORD46, PCNX3,
FAM167A-AS1, MFSD2A, HMGN3, FTX, SEC11C, NR4A1, DDX55, DAGLA, BCL2L13, MIR4282, CDYL, ESM1, SS18, NME2, LPCAT1, PPP1CB, HERPUD1, HMGA2, KCTD4, CTSS, NCAPH2, SH3GLB2, LOC100506274, SCNN1A, CASP4,
NOL11, METAP1D, CCDC25, PDE1B, MLLT11, RPL30, ETHE1, HBEGF, CHI3L1, GBA1, METTL26, PPP1R13L, GDI2, ANKAR, ST3GAL4, CCNG2, LINC00473, PKIG, RER1, SOD2, ACTR2, CARS1, SPATA6, BECN1, AP2A1,
PPP2R3B, RSPRY1, ARHGDIG, MIR4645, LIN54, SLC16A5, CEP89, PRKRIP1, MMP7, HOXD8, NDUFB4, H2AZ2, MAP4K3, ATMIN, ARSD, PPIC, STATH, ABHD13, NKAPD1, DNAJB11, OGFRL1, H3C13, ERMP1, ITGB6, PXN,
EME1, PROSER2, OSCP1, ST3GAL3, BAP1, OSGIN1, LIG3, SNORD1B, PSMB2, SLC22A24, DNAJC5B, CTHRC1, DTD2, KCNJ1, C1orf174, SLC37A2, ARHGAP45, ESRP2, GLRX5, MED31, CD164, NDUFS4, OR52M1, FLRT2, LOC646999,
C17orf75, SMG7, B3GALNT2, CATSPERD, FGFBP3, C4orf51, CLMP, SCN3B, SMG8, EDEM2, MAX, RPL34, IRF6, MIR592, NAB1, HJURP, LRP12, CCT6A2P, MRPL54, PUF60, IRF7, ATP6V0CP3, SLC25A24, MIR3148, NDUFC1,
HNRNPC, ERCC4, PPIL2, KLHL3, HIGD2B, KRT23, MIR2277, MIR639, NLRP14, PCBP1, PEX16, LINC03040, CNOT9, CXCL9, SRGAP1, EMC9, GAK, FANCM, CHRNB1, OAS1, RAB24, C19orf47, CCNL1, CRLS1, ANKRD53,
DMWD, SHARPIN, E2F6, SRSF2, SHROOM1, MRPL41, PAXIP1, PYHIN1, MAEA, CHMP7, CCAR2, POC5, CDC23, CDCP2, MSH2, NABP1, SNORD20, RAB13, SLC38A7, DIAPH1, DYRK3, H4C5, SENP3, IGF2BP2, CHGB,
LRRC40, SMG7-AS1, DNAL4, C11orf71, ANKRD49, DEGS1, RAB14, FER, CCDC77, P4HA3, KLHL41, H1-2, DDX39A, NUP54, FAT2, SRR, NCBP2, GINM1, MAU2, INSL6, DNAJC16, QPCT, CXXC1, NES, NUP133,
RTF1, DDX59, GPR174, ARK2N, SSX6P, GARIN2, EZH2, GLUL, NPY1R, GATA6, SNAPC1, SIX5, LRRC52, FAM234A, SLAIN2, METTL25, PLA2G4C, RSBN1, GSK3B, AKR1E2, OR9Q1, FBXL17, LIPT1, PPHLN1, SDR39U1,
CCS, ITIH4, PARS2, CCDC18, AKR1C1, METTL9, DYNC1I1, GLS, NRDE2, RBM8A, CCDC148, MYPN, KLHL33, LOC100506472, ACSL5, NPAT, PSMC6, DNAAF3, ALKBH1, SNUPN, RBMXL1, RNF169, PCDH1, ACAA2, SLC25A44,
ARMC8, SPPL2A, LRRN4, CCDC171, ASH2L, SKAP2, LOC100126784, AFF4, RPP14, DUSP4, EXOC5, MTG2, HIPK3, DPP4, PRKAG1, CLRN2, POU6F1, C1orf21, PFDN4, GOLM1, CKAP2, FAM25A, COL17A1, ATXN7L2, PIP5K1C,
PCCB, LSM5, MIR4647, LYRM9, ARID1A, DCAF10, SNORD35B, CASP2, CDH24, RPL6, MIR374B, MERTK, COA1, MIR331, EPHX2, FBXO33, MBD6, KCNS3, RRAS, ATP5PO, NAALAD2, PLA2G3, IL17F, SDR9C7, LOC339807,
SNHG12, SNX5, LAPTM4B, CFLAR, GRAMD1C, DYM, RBM12B-AS1, MRPL4, MED29, SLC7A11, BCL6B, HJV, ARPC5L, PIGB, AOX2P, SRMS, CD300LD, ACOT2, MIR1284, EIF2AK4, CYRIA, SNORD18A, SLC35F3, NOTO, CPA4,
RRP12, GGN, MIR3913-2, SHBG, P2RY6, DAZL, MIR4675, KLHL26, BEST1, RPP38-DT, PRP4K, MCM2, FILIP1L, PABPC4, DNAJC2, NRAS, DIP2A, DPY19L2P1, PEF1, DNAJC5, ANGPT2, SRRM2, BRAT1, MRPL21, EIF4H,
EXD3, CHCHD1, SNORD2, SLC43A3, KLHL42, RNU11, JAGN1, MLX, PBLD, LOC644961, NXPE3, KHK, LOC440173, GALNT6, ADNP, ATP13A2, IRAK1, KLK11, DGAT1, POLB, LIPA, RERE, FAM120AOS, AKR1A1, PRKDC,
MIR3199-1, NCAPG2, DNAJA3, MEGF6, DDR2, MBTD1, MIR769, MRPL47, RNPEPL1, CIB1, NUDCD3, GPN3, FBH1, PREX2, RPUSD4, RGS18, HNRNPH3, ARVCF, DMKN, KRTAP4-11, RHOJ, NDUFAF7, ATP9B, RAB35, DUSP21,
SHPK, RNPS1, PKM, DDX11, ADRA1D, PCBP2, LOC554206, SLC15A4, CTC1, SLC17A4, MORN4, PHGDH, NLK, CCND2, CEP162, BCL11A, INO80D, DNM1L, ACTG1, PDXDC1, KIF24, FAM110A, PMPCB, PHKA1, NUP88,
LOC100506844, MIR124-3, DROSHA, FLI1, EFTUD2, AMOTL2, KNSTRN, PON2, LOC100505795, BDKRB2, HDAC7, AKIRIN1, KRT38, LOC391322, LOC652276, NWD1, PARP10, FBXL20, DLG2, HOMER3, LMBRD1, INTS6, ARL4D, DGCR2, MIR4690,
IQCB1, PKIA, AR, C12orf60, H2AC4, DNAAF5, SCFD2, LDAH, METTL4, PCDH12, H3C10, EIF3I, DCT, MIF, GMNC, CLPP, MAP4K2, SETMAR, PSMB7, MIR548AI, CKS1B, CEP170, APP, GOLGA7, COL16A1,
PRPS1, GDF5, KLHL27, SMIM7, CCDC9B, AGGF1, NDUFAF3, REEP3, SPECC1L, VMA22, MIR1179, CMC4, MIR614, DEMA1, C1orf122, HEXIM2, APH1A, RSPH1, PRRC2C, KLHL7, SMARCA5, CFAP298, LRRC8E, HMGCR, KRTAP5-10,
GHR, DELEC1, RCCD1, RPL10, CCT4, SEC31A, RNASEH2B, PCYOX1L, ARHGAP24, ATRN, SETDB2, PPP2R2A, SDCBP2, GTF2F2, PRDM8, GTF3C6, SPMIP3, ERGIC1, RECQL5, MCIDAS, ING5, OR7G3, NHP2, RPL3L, PDHX,
C11orf96, ADK, SCAND2P, RUMY1, BRAF, IL23R, TEDC1, SHH, IQCF1, MYL6B, LZIC, SH3RF2, CALCRL, SLC39A11, RHBDF2, ARL11, PAQR4, DOHH, GALNT11, BCL10, SLC30A10, DDIT4, PHF2P1, BEND3, SLC35D1,
EHF, DDX27, KAT5, CDNF, HIVEP3, KCNE1, CACYBP, MTCL2, CD55, IL31RA, CEACAM1, ESR2, DNAJB4, PAWR, NME6, PARP14, SLC22A4, BNC1, CEP78, DCDC2B, CENPP, CFAP97, FREM2, RPS6KA4, POT1,
IRAK1BP1, NT5DC1, ANKH, IFT20, KIF21A, SPRYD3, PIGH, CPLX2, LDLRAD3, MROH2B, SNORD37, FHOD1, ARHGAP18, NPAS4, RP9P, SRSF12, HDAC6, RAB11FIP5, KLHL10, SNORD47, KLRF2, H1-3, DUSP23, PPBPP2, MIR1469,
FTSJ1, GTF3C5, SRSF7, CINP, POPDC3, PGRMC1, RNASEK-C17orf49, SLC25A36, MIR3939, IDH3A, ERCC8, LPXN, CCDC116, COL14A1, MIR4522, MIR378D2, SP100, GLCE, NAA60, IRX2-DT, CNN3, MYO1E, EDAR, APLP2, EFCAB14,
BRD4, DCAF7, RPLP1, PEG10, MMS22L, FAM20A, EIF4G2, SCAMP5, MIR449A, SNORA57, HSD17B11, IFNGR1, MMP3, MIIP, CTSB, GCAT, SNORD16, CXADR, MIR4521, CES2, PDCD2, ARPP21, LRIG1, LOC100289361, GPR4,
DICER1, MVB12A, RLBP1, BRWD3, ENTPD7, CDADC1, AWAT2, GALNT15, ALDH3A1, MIR3200, MIR4653, SAP18, MSRB2, CPEB3, GNPAT, PMEL, NPL, RASEF, PIAS1, BIN3, MCM4, MAP3K11, CPTP, RPUSD2, C20orf204,
LOC100128573, HLTF, SH2D5, ATF3, MAN2A2, IL10RB, PKN1, PNPT1, MCPH1, MAP1LC3C, NUBPL, KIFBP, SNORD114-17, OR6K3, CTDNEP1, SPRR3, FAF1, PDS5B, LOC100289561, IRF2BP1, APAF1, SEMA4C, PPRC1, GPHRB, BRD3,
FIG4, SNORD53, HELLS, MFSD11, EXTL2, PPIL6, SACK1D, SERPINB6, ARHGEF38, NIPA2, PIGM, HSD17B10, PPIF, LOC100129534, SNORD36B, ATRAID, CHERP, SCN1B, KAAG1, MIR214, FAM227B, LYRM7, DCXR, NTAN1, CNEP1R1,
CSNK1G2, MATCAP2, SNORD48, SOWAHC, SPATA17, SNORA10, SELE, SNORA7A, NINL, AMER1, CCN2, FGD6, MORC2, ABCG1, CASKIN2, GTF2I, HOMER2, DPF1, KIF2A, ARPC3, MRPS12, NDUFS6, LRFN4, SDHD, SRFBP1,
H2AC25, FAM138D, MORC4, BBS9, GPD1L, ATOSA, ANKRD13D, SP8, GLIPR1, SNAI2, ANO6, CSTF2T, HOXA2, PPOX, BATF, DUSP14, JRK, MIR4471, MSN, PSIP1, BSN-DT, DOC2B, MIR425, IGFN1, GTF2E2,
SNX8, PHYHD1, SFR1, PCBP1-AS1, CASP1, NIPAL3, LINC02870, ECE2, SF3B4, PCED1B, KIAA0319, KCNAB2, EIF3L, ORC1, CHUK, JMJD1C, AANAT, FAM8A1, MTRNR2L8, NRAP, SRI, CHCHD2, MMADHC, DHX29, SPRED1,
RCN2, GSE1, ENO2, MON2, MROH8, KCTD2, CELSR3, LCE1C, MYL5, PSMD14, HEATR5A, RTCB, ACSS3, COP1, ATP5MC1, RPS4X, GCLC, RBM4, RMDN1, BZW2, IFI16, GGTA1P, CSTB, COA3, COX6B1,
GOLPH3, MALSU1, ACSM3, COA8, MMP26, NRIP2, FGF14, PRPF3, HEXIM1, RAB9A, NEURL2, ADGRF3, SLC36A1, PRXL2B, SLC25A25, DNAH8, SGPL1, PMFBP1, RGS16, ZBED11, PTGER2, GCDH, DSG3, NLRP10, NEURL1,
CD9, CHCHD6, F2RL2, RBFA, CDK2AP2, COX6A2, DUS3L, IFNK, EEF2KMT, CAPNS2, RNF10, SLC25A12, CREB1, MIR4740, ANK2, OTUD3, MIR3926-1, IL1RAP, MYB, MAN1A2, PCOTH, MTX3, EAF2, IRGQ, GPSM1,
C19orf73, ADGRF5, CLSTN3, CPS1, SEC24A, SLC7A8, PHACTR4, SNPH, CD82, ABCC5, ANKRD40, MKI67, C2orf68, PARP2, MYO18A, MYH10, SERTM2, MIR496, HACL2, AIDA, LINC00486, DENND2D, LRRC15, HADHB, CD163,
LMAN1L, NIPSNAP1, LIMS1, DRC3, FAAP20, ATG5, EDNRA, PWP1, HSP90AA1, MRFAP1, RGS22, MSTO1, METTL14, PSMA5, SERPINA12, CDHR2, EFNA5, NFKBIA, C11orf24, MIR4687, HNRNPA0, SNORD1A, LOC100134368, MRPL45P2, CXCL17,
PRR15L, ENDOD1, DNAJB7, FBXO42, MGAT4B, CHURC1-FNTB, RWDD4, OTULINL, GTSE1, LOC100505549, RORA, FMO1, MTRNR2L3, PIK3R3, NT5C, COX4I1, APEX1, MARCHF3, CLLU1, RDH14, MTMR4, ADIPOR2, SCAP, PSMC5, FEM1A,
PPP3R1, ELK4, EEPD1, PADI1, SNORD114-28, BBS2, GLMP, HSPA5, PM20D2, PLEKHA2, PASK, SPTSSA, NUP50, PRMT6, ACYP1, IDE, PRSS3P2, RCAN3AS, RIC1, ITGB7, NDEL1, PPP2R5C, PPP1R2C, RIPK2, CD300LB,
CGB1, INO80B, SFRP4, NDC80, ARL3, HTR7P1, EIF3G, FGF5, SLC28A3, NOD1, C2CD4D, HEPN1, MDH2, EML1, TMEM94, RPS5, APOA1, CHIC1, KCTD5, NR2C2, PLEKHA8P1, IPO11, LIPH, CEBPD, HSPB2,
LRSAM1, CCT3, MIR4799, LMAN2, JMJD7, LRRC75B, RECQL4, KRTAP19-5, KRTAP10-1, CCDC40, SERPINI1, CASP7, ACAP3, CYFIP2, AKAP8, CCT2, SHISAL2B, NONO, MAF1, SEMA6A, NUDT9, SNX12, SLC33A2, GRK6, DESI1,
ACCSL, FLJ42351, MBNL2, CROT, KLHL25, MTERF2, HCFC1R1, FABP5, CDK2, MRM3, GPR37L1, MIR1277, MIR4779, SNORD17, PRSS48, CLDN17, PLA2G4A, NPEPPS, MRPS2, DST, BMAL2, GCNT3, PSME4, BET1, SEC14L5,
SLC25A11, AGER, NCAPD3, NAA50, KIAA1191, LINC00313, ACO2, DACT3, CHMP5, MARCHF9, SDF2L1, LARS2, BZW1, C3orf38, PRR15, NDST2, CBLN3, MIR203A, SCN3A, ERCC2, MIR605, MIR3687-1, HMBS, LINC00273, LAPTM5,
PIM3, FRS3, FSTL5, INTS6L, ITGAX, MRPL23, CDIN1, MSANTD3-TMEFF1, PIP5K1P1, MIR135A1, OARD1, CCNB1IP1, SNX1, CIAO3, PEA15, GPC1, PPP1R14A, PRKN, DRC9, SNX16, LOC100507373, FGGY, RAD51C, PHLDA2, SLC46A1,
CCDC47, FRMD8, REXO1, FAF2, SLX4IP, RINT1, RARS1, KRT34, RASL12, AZI2, MEGF9, MKRN2, LYPLAL1, CLEC16A, IPPK, SNORD114-29, PSMB5, SLC6A8, BORCS5, OLFM4, MICOS13, GTF2A1, CDK8, NTNG1, SMDT1,
PTGIR, KRTAP4-7, PPFIBP1, KCNK4, CBLN2, FAM86EP, FAM86B2, INTS1, DNAJB2, PTPRS, NXPE1, PHB2, H1-4, ROCK2, S100A1, RIDA, AMOT, RCHY1, PCSK1, LUM, LOC400794, MED14, GOLGA4, CIROZ, GPR83,
SOX13, AKIP1, SMOX, MIR3178, SNX24, CIAO2B, CORO1C, C4orf46, PSMG1, PAQR7, LRP10, CCDC9, SFPQ, INHA, NUAK2, FAM53A, RNF114, ICMT, RGS10, NEAT1, MOCS1, ANO10, IFT46, GHITM, BCR,
MRPL13, KIFC3, FOXK1, MAGEF1, MIR1250, ATG4B, FRYL, OVCH2, SETD4, PBXIP1, P4HTM, RALBP1, RNH1, DCAF17, HNRNPH1, SEC22C, UQCC5, PPP6R1, RPS13, PHF5A, ATG14, EFNA3, DNM2, FBXO36, CAAP1,
PRKAA1, SNORD55, LZTR1, PURG, KRT19, SNORA21, GLRB, SNAPIN, MCTS1, DGUOK, GOLT1B, CCDC43, LAPTM4A, CBLC, MIR105-1, SCGB3A2, LRRC74A, LIFR, APOL1, MNAT1, PGD, ANKRD13C, FTHL17, NDUFB8, KRTAP26-1,
FCER1G, P2RX4, ACSL3, H2AC16, LCE1B, COPS6, JHY, FAM169A, MIR1908, SREBF2, RNF212, MFN2, MEF2D, FAM149B1, CRISP3, C20orf96, HCG4, PPFIA1, SHOC2, MIR4292, LOC100507250, PCNX1, ABI3BP, BARD1, LZTFL1,
MFAP4, CIMAP3, PREPL, NIT1, SNORD111B, FUS, DDX41, EIF4A1, SIAE, RABL2A, ST7L, RHOQ, ATIC, JAML, FAM91A1, RNASEH1, ETFA, SNX11, HOGA1, SLC35B4, SRSF9, COMMD3, MIR4713, C3orf36, RRAGD,
IGFBP1, EIF4E1B, FKBP14, SLC35B1, IZUMO1, NUDT15, IGHMBP2, CLEC2B, SNX14, RFESD, RCC1, FAAH, CHD2, IMP3, KDSR, ATG16L2, BAG5, HMG20B, RPL35, ABCC4, HMGA1, NAIF1, MOXD1, TEPSIN, PDLIM2,
SNORA24, LOC100507577, ROBO4, SLC52A3, ITGA3, ATL2, NUDT18, MIR30E, CSTF1, CTNNA1, EPHA6, GREB1, PPIL4, OSGEP, SFXN4, IZUMO1R, DSTYK, RABL3, LDLRAD4, FAS, PDGFC, RMP64, KPNA5, METTL16, SAA1,
ENTR1, KLHL6, HSF2, SETD6, CPSF6, PDZD11, SPRING1, POLR2E, PMS2, ATP5ME, LOC440117, EIF3H, AKR1C2, HOPX, SNORD114-26, H2AP, MTIF2, CDR2, LINC00589, NFATC4, OLR1, NNMT, FGF11, CSF1, ORMDL1,
FCGR3A, NRP1, BGLAP, PAGR1, PIWIL2, NXN, SPG21, ENTPD5, ERRFI1, SESN2, BASP1, H2BC4, MEST, C1QBP, ENPP4, LLPH, MFAP2, KCNJ5, ASAH2B, CAMK2D, ETV6, OR5P3, LRRN1, IL18BP, BAHD1,
SAMM50, CCN3, CRYBB2, NRK, ASH1L, PRKCE, FUNDC2, CEACAM18, MCMBP, C1R, LOC100507462, HSPD1, RASA3, SS18L2, RGS7, FBXL3, AGPAT4, DRG1, LOC100270746, MMP1, PPP1R14B, MITF, ADARB2, FBLN2, FOXP4,
DAOA, MIR22, KBTBD12, ECT2L, CCDC121, MIER1, DUSP6, MIR4797, GNAL, SRXN1, MIR2861, KCTD7, FLJ30679, MRPS27, AKAP10, MIR23AHG, FLYWCH2, SNORA48, LOC440028, FAM218A, AP3M1, FIGNL1, FOXN3, ANKRD36B, PTDSS2,
CSF3, KIFC2, SMS, IKBKE, APOBEC1, PRPF4, PAK1IP1, MIR374C, SAA3P, SPP2, MBD2, PDZD8, DIAPH3, CDH13, PIGC, MCCC2, SLC26A2, CLEC7A, CCT5, RAD51, GMEB2, PSMC4, OVOL2, LINC01465, AQP9,
CHML, LYZL2, LOC100506469, GPKOW, JPT1, RPL11, PDE12, EDF1, MAP3K14, CCDC167, CALR, PLPP3, CES4A, FRMD4B, MRPS34, FLOT2, AGK, NT5C2, IL1R2, SPACA5, SGSM2, METTL1, PTK6, MGME1, C6orf141,
NCR1, CRPPA, MIF4GD, SLC14A2, LOC100129148, LINC00235, SHTN1, PJVK, ERC2, CENPT, MIR647, LOC401052, MCM5, ANKRD44, RELA, CENPN, PDIK1L, NPR3, ETNK1, GGT7, PNKD, AGFG1, EFNA4, EIF4G1, RNF157,
ETFBKMT, HRAS, PSMB10, CEBPA, LUC7L, CFAP141, GALE, PALD1, CLIC2, CWF19L2, EAF1, TENT5C, ARID4A, CALM2, IGFL2, PLPP2, ADAM30, RDH5, SNORD86, MEOX1, SBSN, CSNK1G3, EFNB2, IL38, MIER2,
CLDND2, RDH13, IVL, CCDC142, HNRNPA2B1, PRKCZ, SSX3, PDSS1, MT1F, SLC26A6, CBX7, APBA3, SLX9, MYBPC2, HERPUD2, PTRH2, GADD45G, HCAR3, SCO1, SLC1A5, NUPR1, FZD7, RNF214, PEX10, SMOC1,
BAMBI, HOXC10, LOC344967, LOC439994, RNF19B, LOC152225, FAM120C, ABCC1, SMNDC1, GCLM, MIR4468, COX8A, RPL31, MIR4774, RFX5, SLC25A33, MIR451A, ASF1B, ARHGAP9, NFYC, FAM168A, ATPSCKMT, SNX10, CHST4, DBF4B,
SCIN, ASB9, LOC115110, PRICKLE3, ARIH2, RAB1A, RMC1, SDE2, PCDHB16, CD93, MAOA, MAP3K21, SNORD26, PQBP1, DDX54, TRMO, GPR183, CANX, LOC100288974, MARCKS, MFNG, PPARGC1B, MKLN1, ADAM12, DLEU2L,
NNT, QSER1, H1-9P, RPL23AP53, GABPB1, PRRT4, SAAL1, CIMIP6, ARPC4, MIR3936HG, ATP7B, LOC731424, KRTAP7-1, RBMS1, GRWD1, MLLT10P1, DNAJC5G, SLC25A40, SDF2, SETD3, NUBP2, GSTT1, EPHX4, SPAG7, HSPB1,
RNF31, GPR18, CUEDC2, ADORA3, IRGM, COX20, SEC24B, CDC42BPG, MTOR, CRIM1, PKN2, FAM171A2, LRRC25, CNTN3, RNF6, CEP250, FBXW9, NIF3L1, NUDT6, EXTL3, MTURN, ACTN2, HDAC1, LOC81691, AP1S2,
DNAJC27, PPM1J, KIF9, CDH5, CLSPN, LNP1, CTCF, MIR26A2, C4orf33, CCM2, HHIPL2, ANKRD30BL, MRPS35, ABHD5, RPS25, DRAM1, SEC61B, LOC100505782, MT1L, MTRR, CCSER1, GSDMA, RORC, SETD7, GLO1,
HECTD1, RNF182, SSNA1, SMIM10L2B, CAPRIN1, LOC100652770, RHBDF1, NR6A1, SLC25A27, MIR205, GID4, GLI4, ECSCR, FBN1, TSLIG2, STAT2, COL4A6, SMIM11, LOC648987, RFX7, PCYT1A, LRIF1, GPATCH8, CFAP61, SNORD110,
HTT-AS, ISOC1, LCORL, BTN1A1, CCDC7, FLACC1, EMP1, MIR549A, H2AC13, MRTO4, GALC, KYNU, LOC100499489, SRPX2, LY75, SARNP, RPTOR, ARPC5, MIR1208, C1orf146, MLH3, RPL38, WDCP, SPO11, LINC02817,
HSPH1, STAMBPL1, S100A13, ING3, INO80B-WBP1, SLMAP, SERINC5, MIR1279, RAB5IF, SNORD114-4, DISP2, CD44, PGPEP1, PIGG, DNAJC11, CCDC87, MIR4769, PPM1G, CBY1, MIR3134, MIR4529, DHX57, SPHK1, LBR, PRMT5,
ANKRD10, CATSPER3, SNORD28, CIDEA, RABEPK, NDUFB11, FBXO11, ADAR, DCUN1D3, HDLBP, RPS2, CEP131, FHIT, MIR4440, DAB2IP, C10orf67, IRF1, SLC38A9, ESCO1, BSN, PALB2, SLC36A2, CCL7, SORD, CLCN4,
PTPRN, PANK1, SH3BP4, ANO3, HAVCR2, BRD8, CEP192, AAGAB, C2orf76, CCT8, CRCT1, MVP, UTP25, KLRD1, CABLES1, C5AR1, ANKRD50, ASS1, PNKP, CDCA4, ARHGAP42, MAML2, HGS, MGLL, DZIP1

Link: http://www.ncbi.nlm.nih.gov/gene/2353
